# interleukin-27-mediated signaling pathway

Organism: Homo sapiens
Source: Gene Ontology annotations
Aspect: biological process
Evidence codes: IBA biological aspect of ancestor; IDA direct assay; IEA electronic annotation; IEP expression pattern; IMP mutant phenotype; NAS non-traceable author statement

The series of molecular signals initiated by interleukin-27 binding to a receptor on the surface of a target cell, and ending with the regulation of a downstream cellular process, e.g. transcription.

Genes annotated directly (10):
- OAS2 (2'-5'-oligoadenylate synthetase 2): involved in, IDA (occurs in keratinocyte) PMID:32270034; IBA; IEA
- OAS3 (2'-5'-oligoadenylate synthetase 3): involved in, IBA
- IL27RA (interleukin 27 receptor subunit alpha): involved in, NAS PMID:26657115
- IL27 (interleukin 27): involved in, NAS PMID:26657115
- IL6ST (interleukin 6 cytokine family signal transducer): involved in, IMP PMID:14764690; NAS PMID:26657115
- OAS1 (2'-5'-oligoadenylate synthetase 1): involved in, IEP (occurs in keratinocyte) PMID:32270034; IBA
- MX1 (MX dynamin like GTPase 1): involved in, IEP (occurs in keratinocyte) PMID:32270034
- OASL (2'-5'-oligoadenylate synthetase like): involved in, IEP (occurs in keratinocyte) PMID:32270034; IBA; IEA
- STAT1 (signal transducer and activator of transcription 1): involved in, IDA (occurs in keratinocyte) PMID:32270034
- EBI3 (Epstein-Barr virus induced 3): involved in, NAS PMID:26657115

Complexes and other annotated entities (1):
- Interleukin-27 receptor-ligand complex: involved in, NAS PMID:26657115

Identifier: GO:0070106
Synonyms: IL-27-mediated signaling pathway; IL27RA/IL6ST signaling pathway; interleukin-27-mediated signalling pathway
Parent terms: is a cytokine-mediated signaling pathway
